Organism: Homo sapiens
Source: miEAA, GO Annotations indirect mature

microRNAs (17):
hsa-miR-1226-3p hsa-miR-124-3p hsa-miR-1587 hsa-miR-1911-3p hsa-miR-26b-5p hsa-miR-3147 hsa-miR-3620-5p hsa-miR-4259 hsa-miR-4437 hsa-miR-4537 hsa-miR-4670-3p hsa-miR-4674 hsa-miR-4733-3p hsa-miR-505-5p hsa-miR-634 hsa-miR-8060 hsa-miR-92b-3p

microRNA set: phospholipid-hydroperoxide glutathione peroxidase activity (GO:0047066)
